Organism: Caenorhabditis elegans
Source: WormBase phenotype annotations

Genes whose perturbation gives this phenotype (1):
- sas-2: (allele) WBPaper00003469

Phenotype: no cleavage furrow first division early emb
One-cell embryos do not form the shallow groove in the cell surface near the old metaphase plate at the onset of cytokinesis.
Identifier: WBPhenotype:0000152
Parent terms: is a cleavage furrow defective early emb
